Organism: Homo sapiens
Source: miEAA, MNDR precursor

microRNAs (12):
hsa-mir-1184-1 hsa-mir-124-2 hsa-mir-124-3 hsa-mir-151a hsa-mir-1972-1 hsa-mir-203a hsa-mir-371a hsa-mir-451a hsa-mir-486-1 hsa-mir-509-1 hsa-mir-663a hsa-mir-664a

microRNA set: Leukemia Promyelocytic Acute
